dimethylallyl diphosphate biosynthetic process
Escherichia coli K-12, Gene Ontology annotations

The chemical reactions and pathways resulting in the formation of dimethylallyl diphosphate.

Identifier: GO:0050992
Synonyms: dimethylallyl diphosphate anabolism; dimethylallyl diphosphate biosynthesis; dimethylallyl diphosphate formation; dimethylallyl diphosphate synthesis; dimethylallyl pyrophosphate biosynthesis; dimethylallyl pyrophosphate biosynthetic process
Parent terms: is a phospholipid biosynthetic process; is a dimethylallyl diphosphate metabolic process
Aspect: biological process
Evidence codes: IEA electronic annotation

Genes annotated directly (2):
- idi (isopentenyl-diphosphate Delta-isomerase): involved in, IEA
- ispH (4-hydroxy-3-methylbut-2-enyl diphosphate reductase): involved in, IEA
